GO term: low-density lipoprotein particle receptor binding
Species: Xenopus tropicalis
Database: Gene Ontology annotations
Description: Binding to a low-density lipoprotein receptor.
Identifier: GO:0050750
Synonyms: LDL receptor binding; low-density lipoprotein receptor binding
Parent terms: is a lipoprotein particle receptor binding
Aspect: molecular function
Evidence codes: IBA biological aspect of ancestor; IEA electronic annotation

Genes annotated directly (2):
- apob (apolipoprotein B): enables, IBA
- lrpap1 (LDL receptor related protein associated protein 1): enables, IEA; IBA
